Lysophosphatidic Acid LPA1 Signalling
Homo sapiens, SMPDB, Enrichment Map gene sets

Identifier: SMP0063746

Genes (9):
GNG2, LPAR1, GNB1, PLCB1, ADCY1, AKT1, ITPR1, SRF, ROCK1
